Golgi reassembly
Caenorhabditis elegans, Gene Ontology annotations

The reformation of the Golgi following its breakdown and partitioning contributing to Golgi inheritance.

Identifier: GO:0090168
Synonyms: Golgi apparatus reassembly
Parent terms: is a Golgi organization; is a cellular component assembly; part of Golgi inheritance
Aspect: biological process
Evidence codes: IBA biological aspect of ancestor

Genes annotated directly (1):
- ccm-3 (Programmed cell death protein 10 homolog): involved in, IBA
